Tardbp (TAR DNA binding protein)
Mus musculus, TFLink, small- and large-scale evidence

Targets (5):
Add2, Mtnd1, Mtnd5, Sfi1, Ran
